Organism: Homo sapiens
Source: DrugCentral

Targets (4):
- CHRM1 (cholinergic receptor muscarinic 1): pIC50 6.53; gpcr
- DPP4 (dipeptidyl peptidase 4): inhibitor; mechanism of action; pIC50 10; enzyme
- DPP9 (dipeptidyl peptidase 9): pIC50 4; enzyme
- FAP (fibroblast activation protein alpha): pIC50 7.05; enzyme

Compound: linagliptin
